# HDAC6 interactions in the central nervous system

Organism: Homo sapiens
Source: Harmonizome dataset WikiPathways Pathways 2024
Set type: pathway
Association: protein-pathway associations from curated pathways
Measurement: association by literature curation

Genes (112):
- TARDBP (TAR DNA binding protein)
- ARID3A (AT-rich interaction domain 3A)
- CTTN (cortactin)
- GRK2 (G protein-coupled receptor kinase 2)
- VIM (vimentin)
- EGFR (epidermal growth factor receptor)
- PTK2B (protein tyrosine kinase 2 beta)
- PRDX2 (peroxiredoxin 2)
- NR3C1 (nuclear receptor subfamily 3 group C member 1)
- APOE (apolipoprotein E)
- ERG (ETS transcription factor ERG)
- PXN (paxillin)
- ACTR1A (actin related protein 1A)
- ATP13A2 (ATPase cation transporting 13A2)
- PROM1 (prominin 1)
- G3BP1 (G3BP stress granule assembly factor 1)
- SNCAIP (synuclein alpha interacting protein)
- HIF1A (hypoxia inducible factor 1 subunit alpha)
- TUBA3C (tubulin alpha 3c)
- ITIH4 (inter-alpha-trypsin inhibitor heavy chain 4)
- HSF1 (heat shock transcription factor 1)
- DLG4 (discs large MAGUK scaffold protein 4)
- HDAC9 (histone deacetylase 9)
- HDAC11 (histone deacetylase 11)
- EP400 (E1A binding protein p400)
- NEDD9 (neural precursor cell expressed, developmentally down-regulated 9)
- BCL2 (BCL2 apoptosis regulator)
- SNCA (synuclein alpha)
- GSK3A (glycogen synthase kinase 3 alpha)
- KAT5 (lysine acetyltransferase 5)
- MIF (macrophage migration inhibitory factor)
- ELP1 (elongator acetyltransferase complex subunit 1)
- TWIST1 (twist family bHLH transcription factor 1)
- CSNK2A2 (casein kinase 2 alpha 2)
- CYBB (cytochrome b-245 beta chain)
- HSPA4 (heat shock protein family A (Hsp70) member 4)
- TPPP (tubulin polymerization promoting protein)
- SOD1 (superoxide dismutase 1)
- MYH9 (myosin heavy chain 9)
- FUS (FUS DNA/RNA binding protein)
- GRIA1 (glutamate ionotropic receptor AMPA type subunit 1)
- UBD (ubiquitin like modifier D)
- MAPRE1 (microtubule associated protein RP/EB family member 1)
- RAC1 (Rac family small GTPase 1)
- MAPT (microtubule associated protein tau)
- DLG2 (discs large MAGUK scaffold protein 2)
- TUBB (tubulin beta class I)
- HSP90AA1 (heat shock protein 90 alpha family class A member 1)
- SP1 (Sp1 transcription factor)
- MYD88 (MYD88 innate immune signal transduction adaptor)
- CDC20 (cell division cycle 20)
- DCTN1 (dynactin subunit 1)
- OPTN (optineurin)
- SQSTM1 (sequestosome 1)
- MIIP (migration and invasion inhibitory protein)
- STUB1 (STIP1 homology and U-box containing protein 1)
- KALRN (kalirin RhoGEF kinase)
- BIRC5 (baculoviral IAP repeat containing 5)
- TUBA4A (tubulin alpha 4a)
- FOXP3 (forkhead box P3)
- SIRT2 (sirtuin 2)
- VCP (valosin containing protein)
- PRKCZ (protein kinase C zeta)
- XRCC6 (X-ray repair cross complementing 6)
- GRIA2 (glutamate ionotropic receptor AMPA type subunit 2)
- TUBB3 (tubulin beta 3 class III)
- GSK3B (glycogen synthase kinase 3 beta)
- MAPK1 (mitogen-activated protein kinase 1)
- SGK1 (serum/glucocorticoid regulated kinase 1)
- HSPA8 (heat shock protein family A (Hsp70) member 8)
- PRDX1 (peroxiredoxin 1)
- MAP1B (microtubule associated protein 1B)
- VHL (von Hippel-Lindau tumor suppressor)
- DNAJA1 (DnaJ heat shock protein family (Hsp40) member A1)
- RAD23B (RAD23 nucleotide excision repair protein B)
- AURKA (aurora kinase A)
- SMAD2 (SMAD family member 2)
- MDH1 (malate dehydrogenase 1)
- SGK3 (serum/glucocorticoid regulated kinase family member 3)
- PRKCE (protein kinase C epsilon)
- MAP1LC3A (microtubule associated protein 1 light chain 3 alpha)
- PPP1CA (protein phosphatase 1 catalytic subunit alpha)
- TUBA1C (tubulin alpha 1c)
- CNOT6 (CCR4-NOT transcription complex subunit 6)
- HTT (huntingtin)
- MAP3K5 (mitogen-activated protein kinase kinase kinase 5)
- MAPK8 (mitogen-activated protein kinase 8)
- CSNK2B (casein kinase 2 beta)
- AKT1 (AKT serine/threonine kinase 1)
- SMAD7 (SMAD family member 7)
- ISG15 (ISG15 ubiquitin like modifier)
- ATXN3 (ataxin 3)
- CTNNB1 (catenin beta 1)
- BAX (BCL2 associated X, apoptosis regulator)
- MAPK3 (mitogen-activated protein kinase 3)
- PARK7 (Parkinsonism associated deglycase)
- DYNC1I2 (dynein cytoplasmic 1 intermediate chain 2)
- SHH (sonic hedgehog signaling molecule)
- CCDC141 (coiled-coil domain containing 141)
- GARS1 (glycyl-tRNA synthetase 1)
- EP300 (EP300 lysine acetyltransferase)
- BDNF (brain derived neurotrophic factor)
- APC (APC regulator of Wnt signaling pathway)
- ELP3 (elongator acetyltransferase complex subunit 3)
- NDUFV1 (NADH:ubiquinone oxidoreductase core subunit V1)
- HDAC6 (histone deacetylase 6)
- HSPB1 (heat shock protein family B (small) member 1)
- RHOT1 (ras homolog family member T1)
- PRKN (parkin RBR E3 ubiquitin protein ligase)
- CFTR (CF transmembrane conductance regulator)
- BBIP1 (BBSome interacting protein 1)
- POU5F1 (POU class 5 homeobox 1)

Link: https://www.wikipathways.org/pathways/WP5426.html
